origin recognition complex
Rattus norvegicus, Gene Ontology annotations

A multisubunit complex that is located at the replication origins of a chromosome.

Identifier: GO:0000808
Synonyms: ORC; origin of replication recognition complex
Parent terms: is a protein-containing complex; part of chromosome
Child terms with annotated genes: nuclear origin of replication recognition complex (8)
Aspect: cellular component
Evidence codes: IEA electronic annotation; ISO sequence orthology

Genes annotated directly (2):
- Orc1 (origin recognition complex, subunit 1): part of, ISO
- Orc3 (origin recognition complex, subunit 3): part of, ISO

Genes annotated directly: part of, IEA; ISO (4):
- Orc4 (origin recognition complex, subunit 4)
- Orc2 (origin recognition complex, subunit 2)
- Orc6 (origin recognition complex, subunit 6)
- Orc5 (origin recognition complex, subunit 5)

Further genes annotated to more specific terms (2):
Lrwd1, Mcm2
